Organism: Schizosaccharomyces pombe
Source: PomBase single-locus phenotype annotations

Genes whose perturbation gives this phenotype (12):
- adf1 (cofilin): adf1-M3 (amino_acid_mutation, Not assayed or wild type, microscopy) PMID:22024167; adf1-M2 (amino_acid_mutation, Not assayed or wild type, microscopy) PMID:22024167
- art1 (arrestin-related substrate adaptor for RhoGEF, Art1): art1delta (deletion, microscopy) PMID:25473118
- cdc12 (cytokinetic formin Cdc12): cdc12-6A (amino_acid_mutation, Not assayed or wild type, microscopy) PMID:29343550; cdc12-6D (amino_acid_mutation, Not assayed or wild type, microscopy) PMID:29343550
- cdc15 (F-BAR domain protein Cdc15): cdc15-27A (amino_acid_mutation, Not assayed or wild type, microscopy) PMID:20603077; cdc15-K163E (amino_acid_mutation, Not assayed or wild type, microscopy) PMID:26702831; cdc15-E30K,E152K (amino_acid_mutation, Not assayed or wild type, microscopy) PMID:26702831
- cdc8 (tropomyosin): cdc8-27 (amino_acid_mutation, Not assayed or wild type, microscopy) PMID:20110347
- mid1 (anillin-related medial ring protein Mid1): mid1delta (deletion, microscopy) PMID:22918943
- myo2 (myosin II heavy chain myo2): myo2-E1 (amino_acid_mutation, Not assayed or wild type, microscopy) PMID:20110347; myo2-E1 (amino_acid_mutation, Not assayed or wild type, microscopy) PMID:26092938; myo2-E1 (amino_acid_mutation, Not assayed or wild type, microscopy) PMID:35609605
- myo51 (myosin type V): myo51-(753-1471) (partial_amino_acid_deletion, Not assayed or wild type, microscopy) PMID:24798735; myo51delta (deletion, microscopy) PMID:24798735
- pkd2 (plasma membrane TRP-like calcium ion channel Pkd2): pkd2+ (wild_type, Knockdown, microscopy) PMID:31116668
- rlc1 (myosin II regulatory light chain Rlc1): rlc1-SA (amino_acid_mutation, Not assayed or wild type, cell growth assay) PMID:19570908
- rng2 (IQ motif containing GTPase activating protein): rng2-D5 (amino_acid_mutation, Not assayed or wild type, microscopy) PMID:23615450
- rng8 (protein Rng8): rng8delta (deletion, microscopy) PMID:24798735

Phenotype: decreased rate of actomyosin contractile ring assembly
A cellular process phenotype observed in the vegetative growth phase of the life cycle in which the rate, or speed, of actomyosin contractile ring assembly is decreased. Contractile ring assembly is the part of cytokinesis in which the actomyosin contractile ring is formed of actin, myosin, and associated proteins.
Identifier: FYPO:0003339
Synonyms: decreased rate of actomyosin contractile ring assembly during vegetative growth; decreased rate of contractile ring assembly; decreased rate of cytokinetic contractile ring assembly; decreased rate of mitotic contractile ring assembly; reduced rate of actomyosin contractile ring assembly
Parent terms: is a abnormal actomyosin contractile ring assembly
